NAD+ nucleosidase activity, cyclic ADP-ribose generating
Xenopus laevis, Gene Ontology annotations

Catalysis of the reaction: NAD+ + H2O = ADP-D-ribose + nicotinamide + H+, in a two step reaction: first an ADP-ribosyl cyclase reaction to synthesise cyclic ADP-ribose, followed by a cyclic ADP-ribose hydrolase reaction to generate (linear) ADP-ribose.

Identifier: GO:0061809
Synonyms: ADP-ribosyl cyclase/cyclic ADP-ribose hydrolase
Parent terms: is a hydrolase activity, hydrolyzing N-glycosyl compounds
Aspect: molecular function
Evidence codes: IEA electronic annotation

Genes annotated directly: enables, IEA (4):
- bst1.L (bone marrow stromal cell antigen 1 L homeolog)
- cd38.L (CD38 molecule L homeolog)
- sarm1.L (sterile alpha and TIR motif containing 1 L homeolog)
- sarm1.S (sterile alpha and TIR motif containing 1 S homeolog)
